# TG(22:1(13Z)/18:1(11Z)/22:4(7Z,10Z,13Z,16Z))

Organism: Homo sapiens
Source: Harmonizome dataset HMDB Metabolites of Enzymes
Set type: metabolite
Association: protein-metabolite associations by manual literature curation
Measurement: association by literature curation

Genes (34):
LPL, APOA5, LIPG, APOB, LIPF, CPT1B, MOGAT1, APOC3, APOA4, CEL, MOGAT3, CETP, DGAT2, MTTP, P4HB, APOE, CES1, PNLIPRP1, CPT2, PNLIPRP2, PNPLA4, DGAT1, LIPC, APOA1, CPT1A,
MGLL, PNPLA3, LIPE, PNLIP, PLB1, LIPA, SLC27A1, MOGAT2, CD36

Link: http://www.hmdb.ca/metabolites/HMDB51569
